Organism: Homo sapiens
Source: miEAA, GO Annotations indirect mature

microRNAs (28):
hsa-miR-1-3p, hsa-miR-1200, hsa-miR-1271-5p, hsa-miR-1293, hsa-miR-148a-3p, hsa-miR-148b-3p, hsa-miR-152-3p, hsa-miR-152-5p, hsa-miR-182-5p, hsa-miR-185-5p, hsa-miR-18a-3p, hsa-miR-216b-3p, hsa-miR-26b-5p, hsa-miR-3156-3p, hsa-miR-331-3p, hsa-miR-335-5p, hsa-miR-3670, hsa-miR-374b-3p, hsa-miR-4301, hsa-miR-4324, hsa-miR-4483, hsa-miR-4642, hsa-miR-532-3p, hsa-miR-544b, hsa-miR-628-5p,
hsa-miR-6749-3p, hsa-miR-7-5p, hsa-miR-96-5p

microRNA set: cis-Golgi network membrane (GO:0033106)
